Organism: Mus musculus
Source: MSigDB 2026.2.Mm, Mammalian Phenotype Ontology

Members (29):
- Apcs (amyloid P component, serum)
- Apoa2 (apolipoprotein A-II)
- Apoe (apolipoprotein E)
- App (amyloid beta precursor protein)
- Cav1 (caveolin 1, caveolae protein)
- Cfh (complement component factor h)
- Csf1 (colony stimulating factor 1 (macrophage))
- Cst3 (cystatin C)
- Ctsb (cathepsin B)
- Ctsk (cathepsin K)
- Ctsl (cathepsin L)
- Dysf (dysferlin)
- Flot1 (flotillin 1)
- Ide (insulin degrading enzyme)
- Il2 (interleukin 2)
- Ldlr (low density lipoprotein receptor)
- Mme (membrane metallo endopeptidase)
- Nckap1l (NCK associated protein 1 like)
- Nr1h2 (nuclear receptor subfamily 1, group H, member 2)
- Pin1 (peptidyl-prolyl cis/trans isomerase, NIMA-interacting 1)
- Pitrm1 (pitrilysin metallepetidase 1)
- Psap (prosaposin)
- Relb (Relb proto-oncogene, NFKB subunit)
- Sorcs1 (sortilin-related VPS10 domain containing receptor 1)
- Sorl1 (sortilin-related receptor, LDLR class A repeats-containing)
- Trib2 (tribbles pseudokinase 2)
- Ttr (transthyretin)
- Zbtb20 (zinc finger and BTB domain containing 20)
- Zdhhc13 (zinc finger, DHHC domain containing 13)

Gene set: MP_ABNORMAL_AMYLOID_DEPOSITION
any anomaly in the formation of extracellular amyloid deposits in tissues of the body
Exact source: MP:0021152
